Compounds and their targets, Probes & Drugs
Organism: Homo sapiens

Cyclopamine-KAAD: SMO (antagonist; biochemical pActivity 7.7)
ANTA XV: SMO (antagonist; biochemical pActivity 8.15; cellular pActivity 8.1)
TAK-441: SMO (antagonist; biochemical pActivity 8.36; cellular pActivity 7.1; drug target); SHH (cellular pActivity 8.36)
Patidegib: SMO (antagonist; biochemical pActivity 8.85; cellular pActivity 8.85; drug target)
MRT-92: SMO (antagonist; biochemical pActivity 9.52)
MRT 10: SMO (biochemical pActivity 6.19; cellular pActivity 6.52); SHH (cellular pActivity 6.12)
S1PL-IN-31: SMO (biochemical pActivity 6.36); SGPL1 (inhibitor; biochemical pActivity 6.68; cellular pActivity 6.68)
MRT-14: SMO (biochemical pActivity 6.54; cellular pActivity 6.54)
PF-5274857: SMO (biochemical pActivity 8.17; cellular pActivity 8.24)
PD179524: SMO (cellular pActivity 5.37)
PD243530: SMO (cellular pActivity 6.18)
SMO-IN-2: SMO (cellular pActivity 6.91)
PD128910: SMO (cellular pActivity 7.0)
PD243704: SMO (cellular pActivity 7.02)
PD216771: SMO (cellular pActivity 7.04)
ALLO-1: SMO (cellular pActivity 7.3)
MRT-81: SMO (cellular pActivity 7.3)
ALLO-2: SMO (cellular pActivity 7.52)
SAG: SMO (cellular pActivity 7.52); SHH (cellular pActivity 8.06)
PD082456: SMO (cellular pActivity 7.65)
PD243454: SMO (cellular pActivity 7.82)
PD242246: SMO (cellular pActivity 7.89)
PD243432: SMO (cellular pActivity 7.97)
MRT-83: SMO (cellular pActivity 8.06)
PD128982: SMO (cellular pActivity 8.15)
M 25: SMO (cellular pActivity 8.3)
PD243288: SMO (cellular pActivity 8.3)
PD243441: SMO (cellular pActivity 8.36)
PD129148: SMO (cellular pActivity 8.4)
GLASDEGIB: SMO (inhibitor, antagonist; biochemical pActivity 8.3; cellular pActivity 8.3; drug target); MTOR (inhibitor)
NVP-LEQ-506: SMO (inhibitor, antagonist; cellular pActivity 7.02; drug target)
BMS-833923: SMO (inhibitor, antagonist; drug target)
TALADEGIB: SMO (modulator, antagonist; biochemical pActivity 8.2; cellular pActivity 8.38; drug target)
MDL72527: SMOX (inhibitor; biochemical pActivity 4.05); PAOX (biochemical pActivity 7.05)
inhibitor A [PMID: 12482429]: SMPD1 (biochemical pActivity 4.31); SMPD2 (biochemical pActivity 5.8)
PD053287: SMPD1 (biochemical pActivity 4.57); ITPKA (biochemical pActivity 4.05)
ASM-IN-1: SMPD1 (biochemical pActivity 5.82)
KARI 201 hydrochloride: SMPD1 (biochemical pActivity 5.94)
PD052779: SMPD1 (biochemical pActivity 6.28)
PD048813: SMPD1 (biochemical pActivity 7.7)
